Organism: Homo sapiens
Source: Probes & Drugs

Targets (6):
- ALDH1A1 (aldehyde dehydrogenase 1 family member A1): biochemical pActivity 4.4
- AMPC: biochemical pActivity 4.5
- FTL (ferritin light chain): biochemical pActivity 4.55
- GAA (alpha glucosidase): biochemical pActivity 5.15
- HTT (huntingtin): biochemical pActivity 5.9
- THRB (thyroid hormone receptor beta): biochemical pActivity 7.0

Compound: PD229145
